TG(22:5(4Z,7Z,10Z,13Z,16Z)/18:3(6Z,9Z,12Z)/18:3(9Z,12Z,15Z))
Homo sapiens, Harmonizome dataset HMDB Metabolites of Enzymes

Link: http://www.hmdb.ca/metabolites/HMDB55038
Set type: metabolite
Association: protein-metabolite associations by manual literature curation
Measurement: association by literature curation

Genes (34):
- APOA1 (apolipoprotein A1)
- APOA4 (apolipoprotein A4)
- APOA5 (apolipoprotein A5)
- APOB (apolipoprotein B)
- APOC3 (apolipoprotein C3)
- APOE (apolipoprotein E)
- CD36 (CD36 molecule (CD36 blood group))
- CEL (carboxyl ester lipase)
- CES1 (carboxylesterase 1)
- CETP (cholesteryl ester transfer protein)
- CPT1A (carnitine palmitoyltransferase 1A)
- CPT1B (carnitine palmitoyltransferase 1B)
- CPT2 (carnitine palmitoyltransferase 2)
- DGAT1 (diacylglycerol O-acyltransferase 1)
- DGAT2 (diacylglycerol O-acyltransferase 2)
- LIPA (lipase A, lysosomal acid type)
- LIPC (lipase C, hepatic type)
- LIPE (lipase E, hormone sensitive type)
- LIPF (lipase F, gastric type)
- LIPG (lipase G, endothelial type)
- LPL (lipoprotein lipase)
- MGLL (monoglyceride lipase)
- MOGAT1 (monoacylglycerol O-acyltransferase 1)
- MOGAT2 (monoacylglycerol O-acyltransferase 2)
- MOGAT3 (monoacylglycerol O-acyltransferase 3)
- MTTP (microsomal triglyceride transfer protein)
- P4HB (prolyl 4-hydroxylase subunit beta)
- PLB1 (phospholipase B1)
- PNLIP (pancreatic lipase)
- PNLIPRP1 (pancreatic lipase related protein 1)
- PNLIPRP2 (pancreatic lipase related protein 2 (gene/pseudogene))
- PNPLA3 (patatin like domain 3, 1-acylglycerol-3-phosphate O-acyltransferase)
- PNPLA4 (patatin like domain 4, phospholipase and triacylglycerol lipase)
- SLC27A1 (solute carrier family 27 member 1)
